Gene set: PMC7772531-mmc1.xlsx-DOWN ACBRI371 CPT-Nicotine Addiction
Species: Homo sapiens
Database: Enrichr library Rummagene signatures
Study: PMC7772531
Set type: gene sets mined from supplementary tables of open-access papers
Resource: https://rummagene.com/

Labelled down (19):
- GRIA3 (glutamate ionotropic receptor AMPA type subunit 3)
- GRIA4 (glutamate ionotropic receptor AMPA type subunit 4)
- CACNA1B (calcium voltage-gated channel subunit alpha1 B)
- GABRB1 (gamma-aminobutyric acid type A receptor subunit beta1)
- GABRG2 (gamma-aminobutyric acid type A receptor subunit gamma2)
- GABRD (gamma-aminobutyric acid type A receptor subunit delta)
- GRIA1 (glutamate ionotropic receptor AMPA type subunit 1)
- GRIN1 (glutamate ionotropic receptor NMDA type subunit 1)
- GRIN2A (glutamate ionotropic receptor NMDA type subunit 2A)
- GABRE (gamma-aminobutyric acid type A receptor subunit epsilon)
- GABRA1 (gamma-aminobutyric acid type A receptor subunit alpha1)
- SLC17A7 (solute carrier family 17 member 7)
- GRIN2B (glutamate ionotropic receptor NMDA type subunit 2B)
- GRIA2 (glutamate ionotropic receptor AMPA type subunit 2)
- GABRB3 (gamma-aminobutyric acid type A receptor subunit beta3)
- GABRB2 (gamma-aminobutyric acid type A receptor subunit beta2)
- GABRA2 (gamma-aminobutyric acid type A receptor subunit alpha2)
- GABRA4 (gamma-aminobutyric acid type A receptor subunit alpha4)
- GABRG1 (gamma-aminobutyric acid type A receptor subunit gamma1)
